Organism: Rattus norvegicus
Source: Gene Ontology annotations
Aspect: biological process
Evidence codes: IBA biological aspect of ancestor; IDA direct assay; IEA electronic annotation; IEP expression pattern; IMP mutant phenotype; ISO sequence orthology; ISS sequence or structural similarity

Genes annotated directly (96):
- Mme (membrane metallo-endopeptidase): involved in, IDA PMID:15308303
- Mapk1 (mitogen activated protein kinase 1): involved in, IDA PMID:11751611
- Rcan1 (regulator of calcineurin 1): involved in, IMP PMID:15899894
- Dhh (desert hedgehog signaling molecule): involved in, IEP PMID:17109907
- Pdgfra (platelet derived growth factor receptor alpha): involved in, IEP PMID:14724432
- Ep300 (EP300 lysine acetyltransferase): involved in, IEP PMID:15722556; ISO
- Epo (erythropoietin): involved in, IEP PMID:15784734
- Arsb (arylsulfatase B): involved in, IDA PMID:15040
- Cyp19a1 (cytochrome P450, family 19, subfamily a, polypeptide 1): involved in, IEP PMID:19734697
- Hsp90aa1 (heat shock protein 90 alpha family class A member 1): involved in, IEP PMID:15229138
- Hspd1 (heat shock protein family D (Hsp60) member 1): involved in, IEP PMID:16288780
- Ctnnb1 (catenin beta 1): involved in, IDA PMID:17170212
- Tgfb2 (transforming growth factor, beta 2): involved in, IDA PMID:12130550
- Mmp13 (matrix metallopeptidase 13): involved in, IEP PMID:15609084
- Nos1 (nitric oxide synthase 1): involved in, IDA PMID:17553983
- Sts (steroid sulfatase): involved in, IDA PMID:2965775
- Flg (filaggrin): involved in, IEP PMID:9740236
- Hmox1 (heme oxygenase 1): involved in, IDA PMID:15734876
- Ldlr (low density lipoprotein receptor): involved in, IEP PMID:15044370
- Tgfbr2 (transforming growth factor, beta receptor 2): involved in, IEP PMID:8759618
- Agtr1a (angiotensin II receptor, type 1a): involved in, IDA PMID:12810582; IEP PMID:15544836
- Cyp11a1 (cytochrome P450, family 11, subfamily a, polypeptide 1): involved in, IEP PMID:12715917; IEP PMID:19734697
- Cd24 (CD24 molecule): involved in, ISS; ISO; ISS PMID:10037815
- Oprk1 (opioid receptor, kappa 1): involved in, IEP PMID:8904783
- Il4r (interleukin 4 receptor): involved in, IEP PMID:17652031
- Aldoa (aldolase, fructose-bisphosphate A): involved in, IEP PMID:16339744
- Cited4 (Cbp/p300 interacting transactivator with ED-rich tail 4): involved in, ISS; IBA; IEA; ISO
- Prkaa1 (protein kinase AMP-activated catalytic subunit alpha 1): involved in, IEP PMID:27090119
- Adrb2 (adrenoceptor beta 2): involved in, IEP PMID:11431147
- Hif1a (hypoxia inducible factor 1 subunit alpha): involved in, IEP PMID:20487002
- Ghrl (ghrelin and obestatin prepropeptide): involved in, ISS; IEA; ISO
- Tgfbr1 (transforming growth factor, beta receptor 1): involved in, IDA PMID:12097811
- Pgr (progesterone receptor): involved in, IEP PMID:22147012
- Zfp366 (zinc finger protein 366): involved in, IBA; IEA; ISO
- Gal (galanin and GMAP prepropeptide): involved in, IEP PMID:1711463
- Arpc1b (actin related protein 2/3 complex, subunit 1B): involved in, IEP PMID:25637714
- Abcb11 (ATP binding cassette subfamily B member 11): involved in, IEP PMID:12702498; IEP PMID:27090119
- Mmp14 (matrix metallopeptidase 14): involved in, IEP PMID:15053235
- Star (steroidogenic acute regulatory protein): involved in, IEP PMID:19734697
- Ccnd2 (cyclin D2): involved in, IEP PMID:9658398
- Cyp3a9 (cytochrome P450, family 3, subfamily a, polypeptide 9): involved in, IEP PMID:9264551
- Tgfb3 (transforming growth factor, beta 3): involved in, IDA PMID:14605008
- Slc10a1 (solute carrier family 10 member 1): involved in, IEP PMID:27090119
- F7 (coagulation factor VII): involved in, IEP PMID:2821645
- Dmbt1 (deleted in malignant brain tumors 1): involved in, IEP PMID:15564322
- C3 (complement C3): involved in, IEP PMID:11846090
- Pparg (peroxisome proliferator-activated receptor gamma): involved in, IEP PMID:18769493
- Cited2 (Cbp/p300 interacting transactivator with ED-rich tail 2): involved in, IBA; ISO
- Aqp1 (aquaporin 1): involved in, IEP PMID:19351613
- Gba1 (glucosylceramidase beta 1): involved in, IDA PMID:9101438
- Ca2 (carbonic anhydrase 2): involved in, IEP PMID:16188437
- Tph2 (tryptophan hydroxylase 2): involved in, IEP PMID:16458260
- Pdgfb (platelet derived growth factor subunit B): involved in, IEP PMID:14724432
- Cftr (CF transmembrane conductance regulator): involved in, IEP PMID:16051669
- Slco1a4 (solute carrier organic anion transporter family, member 1a4): involved in, IEP PMID:27090119
- Trim25 (tripartite motif-containing 25): involved in, IEP PMID:10425199; IEA; ISO
- Wbp2 (WW domain binding protein 2): involved in, ISS; ISO
- Lepr (leptin receptor): involved in, IEP PMID:15059958
- Tshb (thyroid stimulating hormone subunit beta): involved in, IEP PMID:16333760
- Comt (catechol-O-methyltransferase): involved in, IEP PMID:22100850
- Serpine1 (serpin family E member 1): involved in, IEP PMID:20838740
- Esr2: involved in, IEP PMID:15667451; IEA
- Ctnna1 (catenin alpha 1): involved in, IEP PMID:10864803
- Adra1b (adrenoceptor alpha 1B): involved in, IEP PMID:11896179
- Mstn (myostatin): involved in, IEP PMID:18845635
- Smad6 (SMAD family member 6): involved in, IEP PMID:10363999
- Tnfrsf11b (TNF receptor superfamily member 11B): involved in, IEP PMID:16624776
- Tek (TEK receptor tyrosine kinase): involved in, IDA PMID:11856554
- Gli3 (GLI family zinc finger 3): involved in, IEP PMID:15328011
- Angpt1 (angiopoietin 1): involved in, IEP PMID:15637314
- Ptprn (protein tyrosine phosphatase, receptor type, N): involved in, IEP PMID:9607778
- Pdgfrb (platelet derived growth factor receptor beta): involved in, IEP PMID:12604637
- Arsa (arylsulfatase A): involved in, IDA PMID:15040
- Mfge8 (milk fat globule EGF and factor V/VIII domain containing): involved in, IEP PMID:12801995
- Ccl5 (C-C motif chemokine ligand 5): involved in, IEP PMID:20435353
- Crh (corticotropin releasing hormone): involved in, IEP PMID:21585050
- Lct (lactase): involved in, IEP PMID:16396664
- Srd5a1 (steroid 5 alpha-reductase 1): involved in, IEP PMID:19793540
- Igfbp2 (insulin-like growth factor binding protein 2): involved in, IEP PMID:12801995
- Nr1h4 (nuclear receptor subfamily 1, group H, member 4): involved in, IEP PMID:27090119
- Hoxa10 (homeobox A10): involved in, IEP PMID:18653720
- Abcc2 (ATP binding cassette subfamily C member 2): involved in, IDA PMID:12702498; IEP PMID:27090119
- Apoa2 (apolipoprotein A2): involved in, IEP PMID:2504861
- Mmp2 (matrix metallopeptidase 2): involved in, IDA PMID:16765374
- Agtr1b (angiotensin II receptor, type 1b): involved in, IDA PMID:12810582
- Bglap (bone gamma-carboxyglutamate protein): involved in, IEP PMID:19577454
- Akr1c1 (aldo-keto reductase family 1, member C1): involved in, IDA PMID:16788056
- Hsd17b3 (hydroxysteroid (17-beta) dehydrogenase 3): involved in, IEP PMID:19439821
- Dtymk (deoxythymidylate kinase): involved in, IEP PMID:4347462
- Ccnd1 (cyclin D1): involved in, IEP PMID:17088081
- Ldha (lactate dehydrogenase A): involved in, IEP PMID:17010207
- Bcl2 (BCL2, apoptosis regulator): involved in, IEP PMID:16084662
- Hoxa11 (homeobox A11): involved in, IEP PMID:18653720
- Apoa1 (apolipoprotein A1): involved in, IEP PMID:2504861
- Kcnma1 (potassium calcium-activated channel subfamily M alpha 1): involved in, IDA PMID:16102753
- Fas (Fas cell surface death receptor): involved in, IEP PMID:16099864

Genes annotated directly: involved in, IEA; ISO (6):
Gstm5, Esr1, Rbbp5, Krt19, Kmt2d, Ghrhr

Genes annotated directly: involved in, ISO (6):
- Slc34a2 (solute carrier family 34 member 2)
- Cyp27b1 (cytochrome P450, family 27, subfamily b, polypeptide 1)
- Ash2l (ASH2 like histone lysine methyltransferase complex subunit)
- Gata3 (GATA binding protein 3)
- Cited1 (Cbp/p300 interacting transactivator with ED-rich tail 1)
- Bcas3 (BCAS3, microtubule associated cell migration factor)

Genes annotated directly: acts upstream of or within, ISO (7):
Abcc9 Cav1 Gata4 Gata6 Slco1b2 Tbl1x Wnt7a

Further genes annotated to more specific terms (34):
Cldn18, Sfrp1, Sfr1, Myc, Pelp1, Mir148a, Mir206, Crhbp, Mir125b2, Mir142, Ckb, Mir451a, Serpinb9, Ar, Mir126a, Mir143, Mir146a, Mdm2, Ocstamp, Mir493, Mir195, Mir223, Sp1, Arid5a, Mir18a,
Mir125a, Vegfa, Naip6, Cdk12, Mir145, Mir125b1, Trim24, Rara, Mir708

GO term: response to estrogen
Any process that results in a change in state or activity of a cell or an organism (in terms of movement, secretion, enzyme production, gene expression, etc.) as a result of stimulus by an estrogen, C18 steroid hormones that can stimulate the development of female sexual characteristics.
Identifier: GO:0043627
Synonyms: response to estrogen stimulus; response to oestrogen stimulus
Parent terms: is a response to hormone
Child terms with annotated genes: cellular response to estrogen stimulus (40)
